Organism: Homo sapiens
Source: ChEA3 tissue library, muscle
Content: genes co-expressed with the factor in samples of this tissue

Co-expressed genes (300):
CHST14, ADAT3, AVPI1, EFEMP2, CTR9, EIF4A3, ARSA, SRRT, NAGLU, TMEM115, WDR45B, SGSH, VMA22, MGAT1, C8orf33, IDUA, PIK3R2, SNAPC2, ATF6B, VKORC1, GTF2F1, CCNP, SYDE1, ADPGK, KLF16,
LMF2, GRN, ARHGDIA, ALG1L9P, WIZ, MARVELD1, FAM174C, PIGT, PGLS, PANX2, SF3B4, SDF4, CCDC137, CHID1, APH1A, B3GAT3, PRKCSH, HOXB5, DPM2, RBMXP4, INSM1, PGRMC1, KCTD5, TSSK6, RNF26,
GBA1, SLC75A1, RP11-196G11.1, ZNF296, U2AF2, TATDN2, MAN2B1, CD81, NCSTN, MEN1, SIGMAR1, SLC10A3, CERCAM, TRAF7, TSEN34, CDC25B, CAMK2N2, ZDHHC8, PHF13, NDOR1, PTMS, SOX9, MAPK7, MOSPD3, LDOC1,
CLEC11A, CCNE1, NXF1, CTD-2021A8.3, DAP, CYB5R3, SHISA5, TRIP6, GPR137, ZNF408, RPL28, LAMP1, CANT1, TPP1, RAB35, TSPAN4, PABPN1, SCAMP4, ABC13-48559800H2.1, WIPI2, RAB5C, MED29, CDIPT, SLC1A5, BAX,
PI4K2A, PEPD, SLC71A2, EEF1A1P36, TRIR, MROH6, TGOLN2, RTL8C, PRAF2, TRMT61A, YIPF3, OS9, IKBKG, PCGF2, SLC35B2, NT5C1B, SHKBP1, MTX1, ZNF580, TOR4A, NUDT11, GAS2L1, MYD88, TMEM184B, EOMES,
FAM90A25P, CD151, GANAB, KDELR1, CERS2, AAR2, OR2B6, SH3GL1, GRINA, OTUD5, B3GALT6, SLC38A10, ALYREF, ZGLP1, G6PD, PCNX3, IP6K1, TFE3, RP11-529A4.7, NEUROG2, AC073135.2, NADK, TPRX2, CLSTN1, JOSD2,
MMP17, TRIM64, PAXX, GALNS, APRT, ZNF513, RNPEP, GNAI2, RAVER1, LRRC8A, TM9SF1, ARID3C, HM13, ZNF214, PTDSS1, TRIM49C, RFPL3S, SLC52A2, ABHD14B, RP11-56P9.4, SMPD1, DUT, ZNF598, KRT19P1, UBE2Q1,
ACD, EOLA2, RAB34, ATP6AP2, ZDHHC1, GNA12, PLBD2, AC018755.16, HNRNPF, RP11-435F17.3, PRAMEF13, CRTAP, TRPV4, TRIM51CP, MGAT4B, CD99, CHMP1A, TRIM64FP, TLCD1, PRAMEF9, TRAPPC14, ELOVL4, TPRX1, HPS1, FAM90A27P,
SMPD4, SCAMP2, MAN2B2, NT5C1B-RDH14, RFPL1, CHPF, ZNF581, FAM90A17, KPNA2, TMEM214, RP11-366M4.8, ODC1, CTD-2132H18.5, FAM90A2P, GNB2, KHDC1L, PNP, SCARF2, PRAMEF26, RP11-257K9.8, CDC42EP2, PRAMEF33, RFPL2, CARHSP1, NUMBL,
CTC-360J11.5, GLMP, RABAC1, TRIM51EP, SIRT6, RP11-432M8.2, YY2, PRAMEF25, FAM90A10, ELOF1, RBCK1, LRP10, PRAMEF36P, TMEM256-PLSCR3, RPUSD1, PLXNB2, HMG20B, TSNAXIP1, CTB-25J19.1, RP11-366M4.14, AKAP17A, RTL8A, SLC34A2, NAGA, ANKS6,
TRIM43CP, POGLUT3, C17orf100, TRIM43, CCNA1, TRIM51BP, PUSL1, RGS19, KHDC1P1, AK8, FAM32A, TMEM248, NCDN, TOR1A, DNTT, STARP1, UBE2Z, RP11-60C6.8, SEC61A1, CORO1B, SIRT7, MTHFD1L, B3GNT9, HCN3, AP3S1,
HCG4P3, DDOST, ZNHIT6, RBM4, FNDC8, FAM90A28P, TUBB4B, FRG2B, MXRA8, TRIM51, TRIM53CP, STX10, CDKN2A, PRELID1, PRAMEF15, GNL1, RHBDD2, C1DP2, GNB1, ERP29, KLF18, SKI, TRIM43B, VASN, RP11-554D14.4

Transcription factor: FOXD4 (forkhead box D4)
